# Effector memory CD4+ T cell, Spleen, Colon Cancer

Organism: Mus musculus
Source: CellMarker 2.0
Tissue: Spleen
Condition: Colon Cancer

Marker genes (1):
- Cd4 (CD4 antigen): experiment (PMID 34912335)

Cell Ontology: CL:0000905
Papers: Conditional Deletion of Pdcd1 Identifies the Cell-Intrinsic Action of PD-1 on Functional CD8 T Cell Subsets for Antitumor Efficacy. Frontiers in immunology 2021 (PMID 34912335)
